# ventral mesenchymal pad of female

Organism: Mus musculus
Source: Alliance of Genome Resources curated wild-type expression
Aspect: anatomical structure

The ventral mesenchymal pad of female (TS:24-TS:27). Three distinct clusters of condensed mesenchyme, centred on the midline of the pelvic urethra develop in the mesenchymal layer of the pelvic urethra of female and can be seen from TS:24 to birth (TS:27). Subdivided into anterior mesenchymal pad of pelvic urethra, dorsal mesenchymal pad of pelvic urethra and ventral mesenchymal pad of pelvic urethra of female. The mesenchymal pads are located where the prostate buds develop in males and are thought to play a role in prostate differentiation. Female mesenchymal pads are smaller and more elongated than those in the male. The pads are visible in haematoxylin and eosin stained tissue and are marked by certain genes; all 3 pads are marked at E17 by Fgf10 mRNA (also present in non-mesenchymal pad mesenchyme) and Scmh1 mRNA specifically marks the ventral mesenchymal pad of pelvic urethra of male/female.

Genes expressed here (5):
- Fgf10 (fibroblast growth factor 10): (TS25, RNA in situ) PMID:21905163
- Wnt5b (WNT family member 5B): (TS25, RNA in situ) PMID:21936019
- Rspo1 (R-spondin 1): (TS25, RNA in situ) PMID:21936019
- Scmh1 (Scm polycomb group homolog 1): (TS25, RNA in situ) PMID:21905163
- Wnt11 (WNT family member 11): (TS25, RNA in situ) PMID:21936019

Identifier: EMAPA:36115
Parent terms: part of mesenchymal pad of pelvic urethra of female
